Organism: Homo sapiens
Source: miEAA, KEGG mature

microRNAs (1487):
hsa-let-7a-2-3p, hsa-let-7a-3p, hsa-let-7a-5p, hsa-let-7b-3p, hsa-let-7b-5p, hsa-let-7c-3p, hsa-let-7c-5p, hsa-let-7d-5p, hsa-let-7e-5p, hsa-let-7f-1-3p, hsa-let-7f-2-3p, hsa-let-7f-5p, hsa-let-7g-3p, hsa-let-7g-5p, hsa-let-7i-5p, hsa-miR-1-3p, hsa-miR-100-5p, hsa-miR-101-3p, hsa-miR-101-5p, hsa-miR-103a-3p, hsa-miR-105-5p, hsa-miR-106a-3p, hsa-miR-106a-5p, hsa-miR-106b-5p, hsa-miR-107,
hsa-miR-10a-3p, hsa-miR-10a-5p, hsa-miR-10b-3p, hsa-miR-10b-5p, hsa-miR-1178-3p, hsa-miR-1178-5p, hsa-miR-1182, hsa-miR-1183, hsa-miR-1185-1-3p, hsa-miR-1185-2-3p, hsa-miR-1200, hsa-miR-1202, hsa-miR-1207-3p, hsa-miR-1207-5p, hsa-miR-1208, hsa-miR-122-5p, hsa-miR-1224-3p, hsa-miR-1224-5p, hsa-miR-1225-3p, hsa-miR-1226-3p, hsa-miR-1226-5p, hsa-miR-1228-3p, hsa-miR-1228-5p, hsa-miR-122b-5p, hsa-miR-1233-3p,
hsa-miR-1234-3p, hsa-miR-1236-3p, hsa-miR-124-3p, hsa-miR-1244, hsa-miR-1245a, hsa-miR-1245b-3p, hsa-miR-1245b-5p, hsa-miR-1247-3p, hsa-miR-1249-3p, hsa-miR-1249-5p, hsa-miR-1250-3p, hsa-miR-1251-5p, hsa-miR-1252-3p, hsa-miR-1252-5p, hsa-miR-1253, hsa-miR-1255a, hsa-miR-1255b-5p, hsa-miR-1258, hsa-miR-125a-3p, hsa-miR-125a-5p, hsa-miR-125b-1-3p, hsa-miR-125b-5p, hsa-miR-126-3p, hsa-miR-126-5p, hsa-miR-1261,
hsa-miR-1262, hsa-miR-1265, hsa-miR-1266-3p, hsa-miR-1267, hsa-miR-1268a, hsa-miR-1268b, hsa-miR-1273h-3p, hsa-miR-1273h-5p, hsa-miR-1275, hsa-miR-1276, hsa-miR-1277-5p, hsa-miR-128-3p, hsa-miR-1281, hsa-miR-1283, hsa-miR-1284, hsa-miR-1285-3p, hsa-miR-1287-3p, hsa-miR-1288-5p, hsa-miR-1289, hsa-miR-129-5p, hsa-miR-1291, hsa-miR-1292-3p, hsa-miR-1292-5p, hsa-miR-1293, hsa-miR-1294,
hsa-miR-1295b-3p, hsa-miR-1295b-5p, hsa-miR-1296-5p, hsa-miR-1299, hsa-miR-1303, hsa-miR-1304-3p, hsa-miR-1304-5p, hsa-miR-1305, hsa-miR-1306-5p, hsa-miR-1307-3p, hsa-miR-130a-3p, hsa-miR-130b-3p, hsa-miR-130b-5p, hsa-miR-132-3p, hsa-miR-1321, hsa-miR-1324, hsa-miR-133a-3p, hsa-miR-133b, hsa-miR-1343-3p, hsa-miR-1343-5p, hsa-miR-135a-5p, hsa-miR-135b-5p, hsa-miR-136-5p, hsa-miR-137-3p, hsa-miR-138-1-3p,
hsa-miR-138-5p, hsa-miR-139-5p, hsa-miR-140-3p, hsa-miR-140-5p, hsa-miR-141-3p, hsa-miR-141-5p, hsa-miR-142-3p, hsa-miR-142-5p, hsa-miR-143-3p, hsa-miR-143-5p, hsa-miR-144-3p, hsa-miR-145-5p, hsa-miR-1468-3p, hsa-miR-1468-5p, hsa-miR-146a-3p, hsa-miR-146a-5p, hsa-miR-146b-5p, hsa-miR-1470, hsa-miR-147a, hsa-miR-147b-3p, hsa-miR-148a-3p, hsa-miR-148a-5p, hsa-miR-148b-3p, hsa-miR-149-3p, hsa-miR-149-5p,
hsa-miR-150-5p, hsa-miR-151a-3p, hsa-miR-151a-5p, hsa-miR-151b, hsa-miR-152-3p, hsa-miR-153-5p, hsa-miR-154-3p, hsa-miR-155-5p, hsa-miR-15a-5p, hsa-miR-15b-5p, hsa-miR-16-1-3p, hsa-miR-16-5p, hsa-miR-17-3p, hsa-miR-17-5p, hsa-miR-181a-2-3p, hsa-miR-181a-5p, hsa-miR-181b-2-3p, hsa-miR-181b-3p, hsa-miR-181b-5p, hsa-miR-181c-5p, hsa-miR-181d-3p, hsa-miR-181d-5p, hsa-miR-182-5p, hsa-miR-1825, hsa-miR-1827,
hsa-miR-183-3p, hsa-miR-183-5p, hsa-miR-184, hsa-miR-185-3p, hsa-miR-185-5p, hsa-miR-186-3p, hsa-miR-186-5p, hsa-miR-187-3p, hsa-miR-187-5p, hsa-miR-188-3p, hsa-miR-188-5p, hsa-miR-18a-3p, hsa-miR-18a-5p, hsa-miR-18b-3p, hsa-miR-18b-5p, hsa-miR-1908-5p, hsa-miR-1909-3p, hsa-miR-190a-3p, hsa-miR-191-5p, hsa-miR-1910-3p, hsa-miR-1912-3p, hsa-miR-1913, hsa-miR-1914-3p, hsa-miR-1915-3p, hsa-miR-192-3p,
hsa-miR-192-5p, hsa-miR-193a-3p, hsa-miR-193a-5p, hsa-miR-193b-3p, hsa-miR-193b-5p, hsa-miR-194-5p, hsa-miR-195-5p, hsa-miR-196a-3p, hsa-miR-196a-5p, hsa-miR-196b-5p, hsa-miR-197-3p, hsa-miR-1972, hsa-miR-1976, hsa-miR-198, hsa-miR-199a-3p, hsa-miR-199a-5p, hsa-miR-199b-3p, hsa-miR-199b-5p, hsa-miR-19a-3p, hsa-miR-19a-5p, hsa-miR-19b-1-5p, hsa-miR-19b-2-5p, hsa-miR-19b-3p, hsa-miR-200a-3p, hsa-miR-200b-3p,
hsa-miR-200c-3p, hsa-miR-202-3p, hsa-miR-202-5p, hsa-miR-203a-3p, hsa-miR-203a-5p, hsa-miR-203b-3p, hsa-miR-203b-5p, hsa-miR-204-3p, hsa-miR-204-5p, hsa-miR-205-5p, hsa-miR-2054, hsa-miR-206, hsa-miR-208a-3p, hsa-miR-208b-3p, hsa-miR-20a-5p, hsa-miR-20b-3p, hsa-miR-20b-5p, hsa-miR-21-5p, hsa-miR-210-3p, hsa-miR-211-3p, hsa-miR-211-5p, hsa-miR-2110, hsa-miR-2113, hsa-miR-2115-3p, hsa-miR-2115-5p,
hsa-miR-2116-3p, hsa-miR-2117, hsa-miR-214-3p, hsa-miR-214-5p, hsa-miR-215-3p, hsa-miR-215-5p, hsa-miR-216a-3p, hsa-miR-216a-5p, hsa-miR-216b-5p, hsa-miR-218-1-3p, hsa-miR-218-5p, hsa-miR-219b-3p, hsa-miR-22-3p, hsa-miR-221-3p, hsa-miR-221-5p, hsa-miR-222-3p, hsa-miR-222-5p, hsa-miR-223-3p, hsa-miR-223-5p, hsa-miR-224-3p, hsa-miR-224-5p, hsa-miR-2276-3p, hsa-miR-2276-5p, hsa-miR-2277-5p, hsa-miR-2278,
hsa-miR-2355-5p, hsa-miR-2392, hsa-miR-23a-3p, hsa-miR-23a-5p, hsa-miR-23b-3p, hsa-miR-23b-5p, hsa-miR-24-3p, hsa-miR-2467-3p, hsa-miR-25-3p, hsa-miR-25-5p, hsa-miR-2681-5p, hsa-miR-2682-3p, hsa-miR-2682-5p, hsa-miR-26a-1-3p, hsa-miR-26a-2-3p, hsa-miR-26a-5p, hsa-miR-26b-5p, hsa-miR-27a-3p, hsa-miR-27a-5p, hsa-miR-27b-3p, hsa-miR-28-3p, hsa-miR-28-5p, hsa-miR-2861, hsa-miR-2909, hsa-miR-296-3p,
hsa-miR-296-5p, hsa-miR-297, hsa-miR-29a-3p, hsa-miR-29a-5p, hsa-miR-29b-1-5p, hsa-miR-29b-2-5p, hsa-miR-29b-3p, hsa-miR-29c-3p, hsa-miR-300, hsa-miR-301a-3p, hsa-miR-301a-5p, hsa-miR-301b-3p, hsa-miR-301b-5p, hsa-miR-302a-3p, hsa-miR-302a-5p, hsa-miR-302b-3p, hsa-miR-302c-3p, hsa-miR-302d-3p, hsa-miR-302e, hsa-miR-302f, hsa-miR-3064-3p, hsa-miR-3065-3p, hsa-miR-3065-5p, hsa-miR-3074-5p, hsa-miR-30a-3p,
hsa-miR-30a-5p, hsa-miR-30b-3p, hsa-miR-30b-5p, hsa-miR-30c-1-3p, hsa-miR-30c-2-3p, hsa-miR-30c-5p, hsa-miR-30d-3p, hsa-miR-30d-5p, hsa-miR-30e-3p, hsa-miR-30e-5p, hsa-miR-31-5p, hsa-miR-3120-3p, hsa-miR-3120-5p, hsa-miR-3121-3p, hsa-miR-3122, hsa-miR-3123, hsa-miR-3124-3p, hsa-miR-3125, hsa-miR-3126-5p, hsa-miR-3127-3p, hsa-miR-3128, hsa-miR-3129-5p, hsa-miR-3130-5p, hsa-miR-3134, hsa-miR-3135b,
hsa-miR-3137, hsa-miR-3140-5p, hsa-miR-3141, hsa-miR-3142, hsa-miR-3145-5p, hsa-miR-3148, hsa-miR-3149, hsa-miR-3150a-3p, hsa-miR-3150a-5p, hsa-miR-3150b-3p, hsa-miR-3150b-5p, hsa-miR-3152-3p, hsa-miR-3152-5p, hsa-miR-3153, hsa-miR-3154, hsa-miR-3155a, hsa-miR-3155b, hsa-miR-3156-3p, hsa-miR-3156-5p, hsa-miR-3157-3p, hsa-miR-3157-5p, hsa-miR-3158-3p, hsa-miR-3160-3p, hsa-miR-3160-5p, hsa-miR-3161,
hsa-miR-3162-3p, hsa-miR-3162-5p, hsa-miR-3163, hsa-miR-3164, hsa-miR-3165, hsa-miR-3166, hsa-miR-3169, hsa-miR-3170, hsa-miR-3173-3p, hsa-miR-3175, hsa-miR-3176, hsa-miR-3178, hsa-miR-3179, hsa-miR-3182, hsa-miR-3183, hsa-miR-3184-5p, hsa-miR-3185, hsa-miR-3187-3p, hsa-miR-3187-5p, hsa-miR-3189-5p, hsa-miR-3190-3p, hsa-miR-3190-5p, hsa-miR-3191-5p, hsa-miR-3194-3p, hsa-miR-3194-5p,
hsa-miR-3199, hsa-miR-32-5p, hsa-miR-3200-5p, hsa-miR-3202, hsa-miR-320a-3p, hsa-miR-320b, hsa-miR-323a-5p, hsa-miR-323b-3p, hsa-miR-324-3p, hsa-miR-324-5p, hsa-miR-326, hsa-miR-329-3p, hsa-miR-329-5p, hsa-miR-330-5p, hsa-miR-331-3p, hsa-miR-335-3p, hsa-miR-335-5p, hsa-miR-338-3p, hsa-miR-338-5p, hsa-miR-339-3p, hsa-miR-339-5p, hsa-miR-33a-3p, hsa-miR-33a-5p, hsa-miR-33b-5p, hsa-miR-340-3p,
hsa-miR-340-5p, hsa-miR-342-3p, hsa-miR-342-5p, hsa-miR-345-3p, hsa-miR-346, hsa-miR-34a-5p, hsa-miR-34b-3p, hsa-miR-34b-5p, hsa-miR-34c-3p, hsa-miR-34c-5p, hsa-miR-3529-3p, hsa-miR-3529-5p, hsa-miR-3605-5p, hsa-miR-3606-3p, hsa-miR-3609, hsa-miR-361-5p, hsa-miR-3612, hsa-miR-3613-3p, hsa-miR-3614-3p, hsa-miR-3615, hsa-miR-3616-5p, hsa-miR-3617-5p, hsa-miR-362-3p, hsa-miR-362-5p, hsa-miR-3622a-3p,
hsa-miR-3622b-3p, hsa-miR-3622b-5p, hsa-miR-363-3p, hsa-miR-363-5p, hsa-miR-3650, hsa-miR-3652, hsa-miR-3657, hsa-miR-3658, hsa-miR-365a-3p, hsa-miR-365a-5p, hsa-miR-365b-3p, hsa-miR-365b-5p, hsa-miR-3661, hsa-miR-3662, hsa-miR-3664-5p, hsa-miR-3665, hsa-miR-3666, hsa-miR-3667-3p, hsa-miR-367-3p, hsa-miR-367-5p, hsa-miR-3671, hsa-miR-3672, hsa-miR-3674, hsa-miR-3678-3p, hsa-miR-3678-5p,
hsa-miR-3679-3p, hsa-miR-3680-3p, hsa-miR-3680-5p, hsa-miR-3681-3p, hsa-miR-3685, hsa-miR-3686, hsa-miR-3688-5p, hsa-miR-3689a-3p, hsa-miR-3689b-3p, hsa-miR-3689c, hsa-miR-3689d, hsa-miR-369-3p, hsa-miR-3690, hsa-miR-3691-3p, hsa-miR-3691-5p, hsa-miR-3692-3p, hsa-miR-370-3p, hsa-miR-3714, hsa-miR-371a-5p, hsa-miR-371b-3p, hsa-miR-371b-5p, hsa-miR-372-3p, hsa-miR-372-5p, hsa-miR-373-3p, hsa-miR-373-5p,
hsa-miR-374a-3p, hsa-miR-374a-5p, hsa-miR-374b-3p, hsa-miR-374b-5p, hsa-miR-374c-5p, hsa-miR-375-3p, hsa-miR-376a-3p, hsa-miR-376a-5p, hsa-miR-376c-3p, hsa-miR-377-3p, hsa-miR-377-5p, hsa-miR-378a-3p, hsa-miR-378a-5p, hsa-miR-378b, hsa-miR-378c, hsa-miR-378d, hsa-miR-378e, hsa-miR-378f, hsa-miR-378g, hsa-miR-378h, hsa-miR-378i, hsa-miR-379-3p, hsa-miR-379-5p, hsa-miR-380-3p, hsa-miR-381-3p,
hsa-miR-381-5p, hsa-miR-382-3p, hsa-miR-383-3p, hsa-miR-383-5p, hsa-miR-384, hsa-miR-3910, hsa-miR-3913-5p, hsa-miR-3914, hsa-miR-3915, hsa-miR-3916, hsa-miR-3919, hsa-miR-3920, hsa-miR-3921, hsa-miR-3922-3p, hsa-miR-3922-5p, hsa-miR-3924, hsa-miR-3925-5p, hsa-miR-3926, hsa-miR-3927-3p, hsa-miR-3927-5p, hsa-miR-3928-3p, hsa-miR-3929, hsa-miR-3934-3p, hsa-miR-3934-5p, hsa-miR-3936,
hsa-miR-3940-3p, hsa-miR-3941, hsa-miR-3943, hsa-miR-3960, hsa-miR-3972, hsa-miR-3976, hsa-miR-3977, hsa-miR-3978, hsa-miR-409-3p, hsa-miR-410-3p, hsa-miR-411-3p, hsa-miR-411-5p, hsa-miR-412-3p, hsa-miR-421, hsa-miR-422a, hsa-miR-423-3p, hsa-miR-423-5p, hsa-miR-424-5p, hsa-miR-425-3p, hsa-miR-425-5p, hsa-miR-4252, hsa-miR-4253, hsa-miR-4254, hsa-miR-4257, hsa-miR-4259,
hsa-miR-4260, hsa-miR-4261, hsa-miR-4263, hsa-miR-4266, hsa-miR-4269, hsa-miR-4270, hsa-miR-4271, hsa-miR-4275, hsa-miR-4277, hsa-miR-4279, hsa-miR-4280, hsa-miR-4281, hsa-miR-4282, hsa-miR-4284, hsa-miR-4286, hsa-miR-4287, hsa-miR-4288, hsa-miR-429, hsa-miR-4294, hsa-miR-4295, hsa-miR-4297, hsa-miR-4299, hsa-miR-4300, hsa-miR-4301, hsa-miR-4302,
hsa-miR-4306, hsa-miR-431-5p, hsa-miR-4310, hsa-miR-4311, hsa-miR-4316, hsa-miR-4317, hsa-miR-4318, hsa-miR-4320, hsa-miR-4323, hsa-miR-4324, hsa-miR-4325, hsa-miR-4328, hsa-miR-433-3p, hsa-miR-4420, hsa-miR-4421, hsa-miR-4423-5p, hsa-miR-4424, hsa-miR-4430, hsa-miR-4433a-3p, hsa-miR-4434, hsa-miR-4435, hsa-miR-4436a, hsa-miR-4436b-5p, hsa-miR-4438, hsa-miR-4441,
hsa-miR-4446-3p, hsa-miR-4446-5p, hsa-miR-4447, hsa-miR-4451, hsa-miR-4452, hsa-miR-4453, hsa-miR-4454, hsa-miR-4455, hsa-miR-4458, hsa-miR-4460, hsa-miR-4469, hsa-miR-4471, hsa-miR-4472, hsa-miR-4473, hsa-miR-4476, hsa-miR-4477a, hsa-miR-4478, hsa-miR-448, hsa-miR-4480, hsa-miR-4482-3p, hsa-miR-4482-5p, hsa-miR-4483, hsa-miR-4485-5p, hsa-miR-4486, hsa-miR-4495,
hsa-miR-449a, hsa-miR-449b-3p, hsa-miR-449b-5p, hsa-miR-449c-5p, hsa-miR-4500, hsa-miR-4505, hsa-miR-4509, hsa-miR-450a-1-3p, hsa-miR-450a-2-3p, hsa-miR-450a-5p, hsa-miR-450b-5p, hsa-miR-4510, hsa-miR-4512, hsa-miR-4514, hsa-miR-4515, hsa-miR-4516, hsa-miR-4517, hsa-miR-4519, hsa-miR-451a, hsa-miR-451b, hsa-miR-452-5p, hsa-miR-4521, hsa-miR-4522, hsa-miR-4524a-3p, hsa-miR-4524a-5p,
hsa-miR-4524b-3p, hsa-miR-4524b-5p, hsa-miR-4525, hsa-miR-4528, hsa-miR-4530, hsa-miR-4531, hsa-miR-4533, hsa-miR-4534, hsa-miR-4536-5p, hsa-miR-4537, hsa-miR-4538, hsa-miR-4539, hsa-miR-454-3p, hsa-miR-454-5p, hsa-miR-455-3p, hsa-miR-455-5p, hsa-miR-4632-3p, hsa-miR-4633-5p, hsa-miR-4635, hsa-miR-4638-3p, hsa-miR-4638-5p, hsa-miR-4639-3p, hsa-miR-4639-5p, hsa-miR-4640-5p, hsa-miR-4643,
hsa-miR-4644, hsa-miR-4646-5p, hsa-miR-4649-3p, hsa-miR-4649-5p, hsa-miR-4650-5p, hsa-miR-4651, hsa-miR-4652-3p, hsa-miR-4653-5p, hsa-miR-466, hsa-miR-4664-5p, hsa-miR-4665-5p, hsa-miR-4666a-3p, hsa-miR-4666a-5p, hsa-miR-4667-3p, hsa-miR-4668-3p, hsa-miR-4668-5p, hsa-miR-4669, hsa-miR-4671-5p, hsa-miR-4672, hsa-miR-4675, hsa-miR-4676-5p, hsa-miR-4678, hsa-miR-4679, hsa-miR-4680-3p, hsa-miR-4680-5p,
hsa-miR-4682, hsa-miR-4684-5p, hsa-miR-4685-3p, hsa-miR-4687-3p, hsa-miR-4689, hsa-miR-4690-3p, hsa-miR-4691-3p, hsa-miR-4691-5p, hsa-miR-4692, hsa-miR-4693-3p, hsa-miR-4693-5p, hsa-miR-4695-3p, hsa-miR-4695-5p, hsa-miR-4698, hsa-miR-4700-3p, hsa-miR-4701-3p, hsa-miR-4701-5p, hsa-miR-4703-3p, hsa-miR-4704-5p, hsa-miR-4706, hsa-miR-4707-5p, hsa-miR-4708-5p, hsa-miR-4709-3p, hsa-miR-4710, hsa-miR-4711-3p,
hsa-miR-4711-5p, hsa-miR-4712-3p, hsa-miR-4713-5p, hsa-miR-4714-3p, hsa-miR-4715-3p, hsa-miR-4716-5p, hsa-miR-4717-3p, hsa-miR-4719, hsa-miR-4720-3p, hsa-miR-4722-3p, hsa-miR-4722-5p, hsa-miR-4723-3p, hsa-miR-4723-5p, hsa-miR-4724-5p, hsa-miR-4725-3p, hsa-miR-4725-5p, hsa-miR-4726-3p, hsa-miR-4726-5p, hsa-miR-4728-5p, hsa-miR-4731-3p, hsa-miR-4731-5p, hsa-miR-4732-5p, hsa-miR-4733-3p, hsa-miR-4735-3p, hsa-miR-4735-5p,
hsa-miR-4736, hsa-miR-4737, hsa-miR-4739, hsa-miR-4740-3p, hsa-miR-4741, hsa-miR-4742-3p, hsa-miR-4743-3p, hsa-miR-4743-5p, hsa-miR-4744, hsa-miR-4746-5p, hsa-miR-4747-5p, hsa-miR-4749-5p, hsa-miR-4751, hsa-miR-4753-3p, hsa-miR-4753-5p, hsa-miR-4755-3p, hsa-miR-4755-5p, hsa-miR-4756-5p, hsa-miR-4757-3p, hsa-miR-4757-5p, hsa-miR-4758-3p, hsa-miR-4760-3p, hsa-miR-4760-5p, hsa-miR-4761-3p, hsa-miR-4761-5p,
hsa-miR-4762-5p, hsa-miR-4763-3p, hsa-miR-4765, hsa-miR-4766-5p, hsa-miR-4768-3p, hsa-miR-4768-5p, hsa-miR-4770, hsa-miR-4771, hsa-miR-4772-3p, hsa-miR-4773, hsa-miR-4774-3p, hsa-miR-4775, hsa-miR-4778-3p, hsa-miR-4779, hsa-miR-4780, hsa-miR-4781-3p, hsa-miR-4783-5p, hsa-miR-4784, hsa-miR-4786-5p, hsa-miR-4789-3p, hsa-miR-4789-5p, hsa-miR-4793-3p, hsa-miR-4793-5p, hsa-miR-4795-3p, hsa-miR-4795-5p,
hsa-miR-4796-3p, hsa-miR-4797-5p, hsa-miR-4798-3p, hsa-miR-4801, hsa-miR-4802-3p, hsa-miR-4804-3p, hsa-miR-483-3p, hsa-miR-483-5p, hsa-miR-484, hsa-miR-485-5p, hsa-miR-486-3p, hsa-miR-486-5p, hsa-miR-487a-3p, hsa-miR-488-3p, hsa-miR-488-5p, hsa-miR-489-3p, hsa-miR-490-3p, hsa-miR-490-5p, hsa-miR-491-5p, hsa-miR-493-3p, hsa-miR-493-5p, hsa-miR-494-3p, hsa-miR-495-3p, hsa-miR-496, hsa-miR-497-3p,
hsa-miR-497-5p, hsa-miR-498-5p, hsa-miR-4999-3p, hsa-miR-499a-3p, hsa-miR-499a-5p, hsa-miR-499b-3p, hsa-miR-5000-3p, hsa-miR-5000-5p, hsa-miR-5002-5p, hsa-miR-5003-5p, hsa-miR-5006-3p, hsa-miR-5006-5p, hsa-miR-5007-5p, hsa-miR-5008-5p, hsa-miR-5009-3p, hsa-miR-5009-5p, hsa-miR-500a-3p, hsa-miR-500a-5p, hsa-miR-501-5p, hsa-miR-5010-3p, hsa-miR-5010-5p, hsa-miR-5011-5p, hsa-miR-502-5p, hsa-miR-503-3p, hsa-miR-503-5p,
hsa-miR-504-3p, hsa-miR-504-5p, hsa-miR-505-3p, hsa-miR-506-3p, hsa-miR-506-5p, hsa-miR-507, hsa-miR-508-3p, hsa-miR-508-5p, hsa-miR-5087, hsa-miR-5088-3p, hsa-miR-5088-5p, hsa-miR-5089-3p, hsa-miR-5089-5p, hsa-miR-5093, hsa-miR-510-3p, hsa-miR-511-5p, hsa-miR-512-3p, hsa-miR-512-5p, hsa-miR-513a-3p, hsa-miR-513a-5p, hsa-miR-513b-5p, hsa-miR-513c-3p, hsa-miR-514a-3p, hsa-miR-514b-3p, hsa-miR-515-5p,
hsa-miR-516a-3p, hsa-miR-516b-3p, hsa-miR-5186, hsa-miR-5187-5p, hsa-miR-5189-3p, hsa-miR-5189-5p, hsa-miR-518a-5p, hsa-miR-518c-5p, hsa-miR-5190, hsa-miR-5192, hsa-miR-5194, hsa-miR-5196-3p, hsa-miR-5196-5p, hsa-miR-5197-3p, hsa-miR-5197-5p, hsa-miR-519a-3p, hsa-miR-519b-3p, hsa-miR-519c-3p, hsa-miR-519d-3p, hsa-miR-519d-5p, hsa-miR-519e-5p, hsa-miR-520a-3p, hsa-miR-520a-5p, hsa-miR-520b-3p, hsa-miR-520c-3p,
hsa-miR-520d-3p, hsa-miR-520e-3p, hsa-miR-520f-3p, hsa-miR-520f-5p, hsa-miR-520g-3p, hsa-miR-520h, hsa-miR-522-3p, hsa-miR-525-5p, hsa-miR-526b-3p, hsa-miR-526b-5p, hsa-miR-527, hsa-miR-532-3p, hsa-miR-532-5p, hsa-miR-541-5p, hsa-miR-542-3p, hsa-miR-543, hsa-miR-544b, hsa-miR-545-3p, hsa-miR-548a-5p, hsa-miR-548ab, hsa-miR-548ac, hsa-miR-548ad-5p, hsa-miR-548ae-3p, hsa-miR-548ae-5p, hsa-miR-548ah-3p,
hsa-miR-548ah-5p, hsa-miR-548aj-3p, hsa-miR-548aj-5p, hsa-miR-548ak, hsa-miR-548am-3p, hsa-miR-548am-5p, hsa-miR-548an, hsa-miR-548ap-5p, hsa-miR-548aq-3p, hsa-miR-548aq-5p, hsa-miR-548ar-5p, hsa-miR-548as-3p, hsa-miR-548as-5p, hsa-miR-548au-3p, hsa-miR-548au-5p, hsa-miR-548av-5p, hsa-miR-548aw, hsa-miR-548ay-5p, hsa-miR-548az-5p, hsa-miR-548b-5p, hsa-miR-548bb-3p, hsa-miR-548bb-5p, hsa-miR-548c-3p, hsa-miR-548c-5p, hsa-miR-548d-3p,
hsa-miR-548d-5p, hsa-miR-548e-5p, hsa-miR-548f-5p, hsa-miR-548g-5p, hsa-miR-548h-3p, hsa-miR-548h-5p, hsa-miR-548i, hsa-miR-548j-3p, hsa-miR-548j-5p, hsa-miR-548k, hsa-miR-548l, hsa-miR-548m, hsa-miR-548o-5p, hsa-miR-548s, hsa-miR-548t-5p, hsa-miR-548u, hsa-miR-548v, hsa-miR-548w, hsa-miR-548x-3p, hsa-miR-548x-5p, hsa-miR-548y, hsa-miR-548z, hsa-miR-550a-3p, hsa-miR-550b-2-5p, hsa-miR-551b-5p,
hsa-miR-552-3p, hsa-miR-552-5p, hsa-miR-557, hsa-miR-5571-3p, hsa-miR-5571-5p, hsa-miR-5572, hsa-miR-558, hsa-miR-5580-3p, hsa-miR-5580-5p, hsa-miR-5581-3p, hsa-miR-5581-5p, hsa-miR-5582-5p, hsa-miR-5586-3p, hsa-miR-5586-5p, hsa-miR-5587-3p, hsa-miR-5587-5p, hsa-miR-5589-3p, hsa-miR-5589-5p, hsa-miR-559, hsa-miR-5590-3p, hsa-miR-5591-3p, hsa-miR-5591-5p, hsa-miR-564, hsa-miR-567, hsa-miR-5680,
hsa-miR-5681b, hsa-miR-5683, hsa-miR-5684, hsa-miR-5685, hsa-miR-5688, hsa-miR-569, hsa-miR-5690, hsa-miR-5692a, hsa-miR-5692b, hsa-miR-5692c, hsa-miR-5693, hsa-miR-5696, hsa-miR-5698, hsa-miR-5699-3p, hsa-miR-5699-5p, hsa-miR-570-3p, hsa-miR-5700, hsa-miR-5701, hsa-miR-5702, hsa-miR-5703, hsa-miR-573, hsa-miR-574-3p, hsa-miR-574-5p, hsa-miR-575, hsa-miR-576-3p,
hsa-miR-576-5p, hsa-miR-578, hsa-miR-5787, hsa-miR-579-3p, hsa-miR-582-5p, hsa-miR-583, hsa-miR-584-5p, hsa-miR-585-3p, hsa-miR-585-5p, hsa-miR-586, hsa-miR-588, hsa-miR-590-3p, hsa-miR-590-5p, hsa-miR-591, hsa-miR-593-3p, hsa-miR-595, hsa-miR-599, hsa-miR-603, hsa-miR-605-5p, hsa-miR-606, hsa-miR-607, hsa-miR-6072, hsa-miR-6073, hsa-miR-6077, hsa-miR-608,
hsa-miR-6080, hsa-miR-6081, hsa-miR-6083, hsa-miR-6085, hsa-miR-6086, hsa-miR-6088, hsa-miR-6089, hsa-miR-6090, hsa-miR-610, hsa-miR-612, hsa-miR-6124, hsa-miR-6127, hsa-miR-6128, hsa-miR-6129, hsa-miR-6130, hsa-miR-6133, hsa-miR-6134, hsa-miR-615-3p, hsa-miR-615-5p, hsa-miR-616-5p, hsa-miR-6165, hsa-miR-618, hsa-miR-619-3p, hsa-miR-619-5p, hsa-miR-622,
hsa-miR-623, hsa-miR-624-3p, hsa-miR-624-5p, hsa-miR-625-3p, hsa-miR-625-5p, hsa-miR-626, hsa-miR-627-3p, hsa-miR-627-5p, hsa-miR-629-3p, hsa-miR-630, hsa-miR-631, hsa-miR-632, hsa-miR-633, hsa-miR-635, hsa-miR-636, hsa-miR-637, hsa-miR-641, hsa-miR-642a-3p, hsa-miR-642a-5p, hsa-miR-642b-3p, hsa-miR-642b-5p, hsa-miR-643, hsa-miR-644a, hsa-miR-646, hsa-miR-649,
hsa-miR-6499-3p, hsa-miR-6499-5p, hsa-miR-650, hsa-miR-6500-3p, hsa-miR-6501-5p, hsa-miR-6503-3p, hsa-miR-6504-3p, hsa-miR-6506-5p, hsa-miR-6507-5p, hsa-miR-6508-3p, hsa-miR-6508-5p, hsa-miR-6509-3p, hsa-miR-651-3p, hsa-miR-651-5p, hsa-miR-6510-3p, hsa-miR-6510-5p, hsa-miR-6511a-3p, hsa-miR-6511a-5p, hsa-miR-6511b-3p, hsa-miR-6512-3p, hsa-miR-6513-3p, hsa-miR-6513-5p, hsa-miR-6514-3p, hsa-miR-6515-3p, hsa-miR-6516-5p,
hsa-miR-652-3p, hsa-miR-653-5p, hsa-miR-654-3p, hsa-miR-655-3p, hsa-miR-655-5p, hsa-miR-656-3p, hsa-miR-658, hsa-miR-659-5p, hsa-miR-660-3p, hsa-miR-661, hsa-miR-663a, hsa-miR-664a-3p, hsa-miR-664b-3p, hsa-miR-665, hsa-miR-668-3p, hsa-miR-6717-5p, hsa-miR-6718-5p, hsa-miR-6720-3p, hsa-miR-6720-5p, hsa-miR-6721-5p, hsa-miR-6722-3p, hsa-miR-6724-5p, hsa-miR-6726-3p, hsa-miR-6726-5p, hsa-miR-6727-3p,
hsa-miR-6728-3p, hsa-miR-6729-3p, hsa-miR-6729-5p, hsa-miR-6730-5p, hsa-miR-6731-3p, hsa-miR-6731-5p, hsa-miR-6732-3p, hsa-miR-6733-5p, hsa-miR-6734-3p, hsa-miR-6734-5p, hsa-miR-6736-3p, hsa-miR-6736-5p, hsa-miR-6737-5p, hsa-miR-6738-5p, hsa-miR-6739-5p, hsa-miR-6740-3p, hsa-miR-6741-3p, hsa-miR-6741-5p, hsa-miR-6742-3p, hsa-miR-6743-3p, hsa-miR-6744-3p, hsa-miR-6745, hsa-miR-6746-5p, hsa-miR-6747-3p, hsa-miR-6747-5p,
hsa-miR-6748-5p, hsa-miR-6749-3p, hsa-miR-675-5p, hsa-miR-6754-3p, hsa-miR-6754-5p, hsa-miR-6755-5p, hsa-miR-6756-3p, hsa-miR-6756-5p, hsa-miR-6757-3p, hsa-miR-6757-5p, hsa-miR-6758-3p, hsa-miR-6758-5p, hsa-miR-6759-3p, hsa-miR-6760-3p, hsa-miR-6760-5p, hsa-miR-6761-5p, hsa-miR-6763-3p, hsa-miR-6763-5p, hsa-miR-6764-3p, hsa-miR-6764-5p, hsa-miR-6765-3p, hsa-miR-6765-5p, hsa-miR-6766-5p, hsa-miR-6768-3p, hsa-miR-6769a-3p,
hsa-miR-6769a-5p, hsa-miR-6769b-3p, hsa-miR-6769b-5p, hsa-miR-6770-5p, hsa-miR-6771-5p, hsa-miR-6773-3p, hsa-miR-6773-5p, hsa-miR-6774-5p, hsa-miR-6775-3p, hsa-miR-6777-3p, hsa-miR-6778-3p, hsa-miR-6779-5p, hsa-miR-6780a-5p, hsa-miR-6780b-3p, hsa-miR-6780b-5p, hsa-miR-6781-3p, hsa-miR-6781-5p, hsa-miR-6783-3p, hsa-miR-6783-5p, hsa-miR-6785-5p, hsa-miR-6786-3p, hsa-miR-6786-5p, hsa-miR-6787-3p, hsa-miR-6787-5p, hsa-miR-6788-5p,
hsa-miR-6789-3p, hsa-miR-6791-3p, hsa-miR-6792-3p, hsa-miR-6793-3p, hsa-miR-6794-3p, hsa-miR-6795-3p, hsa-miR-6795-5p, hsa-miR-6797-5p, hsa-miR-6798-5p, hsa-miR-6799-5p, hsa-miR-6804-5p, hsa-miR-6806-5p, hsa-miR-6807-5p, hsa-miR-6808-3p, hsa-miR-6808-5p, hsa-miR-6809-3p, hsa-miR-6809-5p, hsa-miR-6810-5p, hsa-miR-6811-3p, hsa-miR-6812-3p, hsa-miR-6812-5p, hsa-miR-6813-5p, hsa-miR-6814-5p, hsa-miR-6816-3p, hsa-miR-6817-3p,
hsa-miR-6818-3p, hsa-miR-6818-5p, hsa-miR-6819-5p, hsa-miR-6820-3p, hsa-miR-6820-5p, hsa-miR-6821-3p, hsa-miR-6824-3p, hsa-miR-6825-5p, hsa-miR-6826-3p, hsa-miR-6827-3p, hsa-miR-6828-5p, hsa-miR-6829-3p, hsa-miR-6830-5p, hsa-miR-6831-3p, hsa-miR-6831-5p, hsa-miR-6832-3p, hsa-miR-6832-5p, hsa-miR-6833-3p, hsa-miR-6834-5p, hsa-miR-6835-3p, hsa-miR-6836-3p, hsa-miR-6837-3p, hsa-miR-6838-5p, hsa-miR-6840-3p, hsa-miR-6841-5p,
hsa-miR-6842-3p, hsa-miR-6845-3p, hsa-miR-6846-3p, hsa-miR-6847-3p, hsa-miR-6847-5p, hsa-miR-6849-3p, hsa-miR-6851-3p, hsa-miR-6851-5p, hsa-miR-6852-5p, hsa-miR-6853-5p, hsa-miR-6854-3p, hsa-miR-6855-5p, hsa-miR-6856-5p, hsa-miR-6857-5p, hsa-miR-6858-3p, hsa-miR-6858-5p, hsa-miR-6859-3p, hsa-miR-6859-5p, hsa-miR-6860, hsa-miR-6861-3p, hsa-miR-6861-5p, hsa-miR-6862-5p, hsa-miR-6864-3p, hsa-miR-6866-3p, hsa-miR-6866-5p,
hsa-miR-6867-3p, hsa-miR-6867-5p, hsa-miR-6868-3p, hsa-miR-6869-3p, hsa-miR-6869-5p, hsa-miR-6870-5p, hsa-miR-6872-3p, hsa-miR-6873-3p, hsa-miR-6873-5p, hsa-miR-6875-3p, hsa-miR-6875-5p, hsa-miR-6876-3p, hsa-miR-6876-5p, hsa-miR-6878-5p, hsa-miR-6880-5p, hsa-miR-6881-3p, hsa-miR-6883-3p, hsa-miR-6883-5p, hsa-miR-6884-5p, hsa-miR-6885-3p, hsa-miR-6886-3p, hsa-miR-6887-3p, hsa-miR-6887-5p, hsa-miR-6888-3p, hsa-miR-6888-5p,
hsa-miR-6890-3p, hsa-miR-6890-5p, hsa-miR-6891-3p, hsa-miR-6891-5p, hsa-miR-6892-3p, hsa-miR-6893-3p, hsa-miR-6893-5p, hsa-miR-6894-5p, hsa-miR-6895-3p, hsa-miR-7-1-3p, hsa-miR-7-2-3p, hsa-miR-7-5p, hsa-miR-708-3p, hsa-miR-708-5p, hsa-miR-7106-5p, hsa-miR-7107-5p, hsa-miR-7109-5p, hsa-miR-7110-3p, hsa-miR-7111-3p, hsa-miR-7111-5p, hsa-miR-7113-3p, hsa-miR-7150, hsa-miR-7151-3p, hsa-miR-7151-5p, hsa-miR-7152-3p,
hsa-miR-7152-5p, hsa-miR-7153-5p, hsa-miR-7154-3p, hsa-miR-7154-5p, hsa-miR-7157-5p, hsa-miR-7158-3p, hsa-miR-7159-3p, hsa-miR-7159-5p, hsa-miR-7160-5p, hsa-miR-7161-3p, hsa-miR-7161-5p, hsa-miR-7162-3p, hsa-miR-7162-5p, hsa-miR-744-3p, hsa-miR-744-5p, hsa-miR-7515, hsa-miR-759, hsa-miR-760, hsa-miR-764, hsa-miR-765, hsa-miR-766-3p, hsa-miR-766-5p, hsa-miR-769-5p, hsa-miR-770-5p, hsa-miR-7703,
hsa-miR-7704, hsa-miR-7845-5p, hsa-miR-7847-3p, hsa-miR-7849-3p, hsa-miR-7851-3p, hsa-miR-7853-5p, hsa-miR-7854-3p, hsa-miR-7856-5p, hsa-miR-7973, hsa-miR-7974, hsa-miR-7975, hsa-miR-7976, hsa-miR-7977, hsa-miR-8052, hsa-miR-8053, hsa-miR-8054, hsa-miR-8055, hsa-miR-8056, hsa-miR-8057, hsa-miR-8058, hsa-miR-8059, hsa-miR-8060, hsa-miR-8061, hsa-miR-8062, hsa-miR-8063,
hsa-miR-8065, hsa-miR-8067, hsa-miR-8069, hsa-miR-8071, hsa-miR-8072, hsa-miR-8073, hsa-miR-8075, hsa-miR-8077, hsa-miR-8079, hsa-miR-8080, hsa-miR-8081, hsa-miR-8082, hsa-miR-8083, hsa-miR-8084, hsa-miR-8085, hsa-miR-8485, hsa-miR-873-5p, hsa-miR-875-3p, hsa-miR-875-5p, hsa-miR-876-3p, hsa-miR-877-3p, hsa-miR-877-5p, hsa-miR-885-3p, hsa-miR-885-5p, hsa-miR-887-3p,
hsa-miR-887-5p, hsa-miR-888-5p, hsa-miR-889-3p, hsa-miR-889-5p, hsa-miR-890, hsa-miR-891a-3p, hsa-miR-891a-5p, hsa-miR-892a, hsa-miR-892b, hsa-miR-892c-5p, hsa-miR-9-3p, hsa-miR-9-5p, hsa-miR-920, hsa-miR-922, hsa-miR-924, hsa-miR-92a-1-5p, hsa-miR-92a-2-5p, hsa-miR-92a-3p, hsa-miR-92b-3p, hsa-miR-92b-5p, hsa-miR-93-3p, hsa-miR-93-5p, hsa-miR-935, hsa-miR-936, hsa-miR-937-5p,
hsa-miR-939-3p, hsa-miR-939-5p, hsa-miR-940, hsa-miR-942-3p, hsa-miR-942-5p, hsa-miR-9500, hsa-miR-96-3p, hsa-miR-96-5p, hsa-miR-98-3p, hsa-miR-98-5p, hsa-miR-99a-5p, hsa-miR-99b-3p

microRNA set: Osteoclast differentiation
